Organism: Homo sapiens
Source: Enrichr library Orphanet Augmented 2021
Set type: genes associated with a disease
Resource: http://www.orphadata.org/

Genes (101):
- AHNAK2 (AHNAK nucleoprotein 2)
- AMOTL2 (angiomotin like 2)
- ANTXR1 (ANTXR cell adhesion molecule 1)
- ANXA8L1 (annexin A8 like 1)
- AOPEP (aminopeptidase O (putative))
- AOX1 (aldehyde oxidase 1)
- ARHGAP23 (Rho GTPase activating protein 23)
- ARHGAP29 (Rho GTPase activating protein 29)
- ARHGEF28 (Rho guanine nucleotide exchange factor 28)
- BICC1 (BicC family RNA binding protein 1)
- BNC1 (basonuclin zinc finger protein 1)
- CALML3 (calmodulin like 3)
- CAV1 (caveolin 1)
- CAVIN1 (caveolae associated protein 1)
- CCDC80 (coiled-coil domain containing 80)
- CD109 (CD109 molecule)
- CDSN (corneodesmosin)
- CHST3 (carbohydrate sulfotransferase 3)
- CLCA2 (chloride channel accessory 2)
- COL12A1 (collagen type XII alpha 1 chain)
- COL16A1 (collagen type XVI alpha 1 chain)
- COL7A1 (collagen type VII alpha 1 chain)
- CPA4 (carboxypeptidase A4)
- CRCT1 (cysteine rich C-terminal 1)
- DOCK1 (dedicator of cytokinesis 1)
- DSG1 (desmoglein 1)
- DST (dystonin)
- ECM1 (extracellular matrix protein 1)
- EGFR (epidermal growth factor receptor)
- EHD2 (EH domain containing 2)
- EMP1 (epithelial membrane protein 1)
- FAP (fibroblast activation protein alpha)
- FBN1 (fibrillin 1)
- FKBP9 (FKBP prolyl isomerase 9)
- FLG (filaggrin)
- FLG2 (filaggrin 2)
- FRMD6 (FERM domain containing 6)
- HR (HR lysine demethylase and nuclear receptor corepressor)
- HRNR (hornerin)
- ITGA3 (integrin subunit alpha 3)
- ITGBL1 (integrin subunit beta like 1)
- IVL (involucrin)
- KIRREL1 (kirre like nephrin family adhesion molecule 1)
- KPLCE (KPRP N-terminal and LCE C-terminal like protein)
- KPRP (keratinocyte proline rich protein)
- KRT14 (keratin 14)
- KRT16 (keratin 16)
- KRT6A (keratin 6A)
- KRT6B (keratin 6B)
- KRT6C (keratin 6C)
- KRT78 (keratin 78)
- KRTDAP (keratinocyte differentiation associated protein)
- LAMA3 (laminin subunit alpha 3)
- LCE1A (late cornified envelope 1A)
- LCE1B (late cornified envelope 1B)
- LCE1C (late cornified envelope 1C)
- LCE1F (late cornified envelope 1F)
- LCE2A (late cornified envelope 2A)
- LCE2B (late cornified envelope 2B)
- LCE2C (late cornified envelope 2C)
- LCE2D (late cornified envelope 2D)
- LCE3D (late cornified envelope 3D)
- LCE3E (late cornified envelope 3E)
- LCE5A (late cornified envelope 5A)
- LCE6A (late cornified envelope 6A)
- LGALS7B (galectin 7B)
- LRRC15 (leucine rich repeat containing 15)
- LTBP2 (latent transforming growth factor beta binding protein 2)
- NLRP10 (NLR family pyrin domain containing 10)
- NPAS2 (neuronal PAS domain protein 2)
- OSMR (oncostatin M receptor)
- PARVA (parvin alpha)
- PKP1 (plakophilin 1)
- PLA2R1 (phospholipase A2 receptor 1)
- PNLIPRP3 (pancreatic lipase related protein 3)
- PPFIBP1 (PPFIB scaffold protein 1)
- PTPN14 (protein tyrosine phosphatase non-receptor type 14)
- PTPN21 (protein tyrosine phosphatase non-receptor type 21)
- RNASE7 (ribonuclease A family member 7)
- RPTN (repetin)
- S100A16 (S100 calcium binding protein A16)
- S100A2 (S100 calcium binding protein A2)
- SBSN (suprabasin)
- SCEL (sciellin)
- SERPINB12 (serpin family B member 12)
- SERPINB7 (serpin family B member 7)
- SLC10A6 (solute carrier family 10 member 6)
- SNAI2 (snail family transcriptional repressor 2)
- SPRR2E (small proline rich protein 2E)
- SPRR2G (small proline rich protein 2G)
- SPRR4 (small proline rich protein 4)
- SRPX2 (sushi repeat containing protein X-linked 2)
- STARD13 (StAR related lipid transfer domain containing 13)
- SYNC (syncoilin, intermediate filament protein)
- TANC1 (tetratricopeptide repeat, ankyrin repeat and coiled-coil containing 1)
- TENM2 (teneurin transmembrane protein 2)
- THSD1 (thrombospondin type 1 domain containing 1)
- TNC (tenascin C)
- WFDC5 (WAP four-disulfide core domain 5)
- WWTR1 (WW domain containing transcription regulator 1)
- YAP1 (Yes1 associated transcriptional regulator)

Gene set: NON RARE IN EUROPE: Autosomal dominant ichthyosis vulgaris ORPHA:462
